Organism: Homo sapiens
Source: Harmonizome dataset GAD Gene-Disease Associations
Set type: disease
Association: gene-disease associations curated from genetic association studies
Measurement: genetic association by data aggregation from genome-wide association and other genetic association studies

Genes (170):
PMS1, SRD5A1, F2, VEGFA, ERCC3, MUC16, RAD51, PTEN, NCOR1, FANCA, TBXAS1, MAL, ESR2, PTGIS, ACVR1, ERCC1, LIG3, IGFBP1, HDAC1, ICAM1, CYP27B1, NOS2, NRIP1, CDKN1B, ESR1,
XRCC5, INS, CYP2C8, APC, CDKN2A, LIG1, EGF, BRAF, HRAS, MIMS2, RAD52, BARD1, IL10, TNF, PARP1, GHR, CYP3A5, GADD45B, CYSLTR1, PTGS1, ATM, CTNNB1, FANCF, ERCC5, DNMT1,
DDB2, FANCD2, CCND1, MSH2, PTGER3, CYP3A4, BRIP1, BRCA1, EPHX1, ERBB2, IGFBP2, MSH4, GADD45A, FSHB, FUCA1, PPARD, PTGDR, MDM2, ATR, CHEK1, XRCC6, INHBC, CHEK2, AR, DNMT3A,
FANCG, IL6, NCOA1, SMAD3, IL18, MSH3, EXO1, LTB4R, ERCC2, PARP2, CYP2C9, ALOX15B, VDR, MSH6, CDKN1A, CCNE1, NBN, FANCC, ACVR2A, F5, ALOXE3, TP53, DNMT3B, CDKN1C, PTGS2,
DHFR, MLH3, INHA, CYP3A7, LHCGR, XRCC2, KLK10, PMS2, PGR, ERCC4, GNRH2, TRDMT1, TBXA2R, IL1R1, IGF1R, XRCC3, PTGER1, UGT1A6, XRCC1, GNRHR, UIMC1, PPARG, E2F1, NCOA3, FANCE,
TGFB1, EGFR, PIK3CA, APEX1, F13A1, GADD45G, DNMT3L, BACH1, MBL2, HELLS, AMH, LIG4, EP300, CYP2E1, MLH1, SRA1, AKT2, TP53I3, SHBG, IGF1, SRD5A2, IGFBP3, ERCC6, RAD50, CHL1,
PRDM2, BRCA2, INHBB, ALOX12B, PTGES2, ESRRA, HDAC2, CYP17A1, CYP19A1, INSR, IGF2, MUC1, INHBA, XRCC4, IGF2R, AMHR2, MRE11, GNRH1, COMT, MTHFR

Gene set: epithelial ovarian cancer
disease cluster belonging to disease group cancer (Genetic Association Database)
